M.d
Caenorhabditis elegans, Alliance of Genome Resources curated wild-type expression

post-embryonic cell of pedigree M.d

Identifier: WBbt:0007160
Parent terms: is a post-embryonic cell

Genes expressed here (5):
- fozi-1 (Formin-homology and zinc finger domains protein 1): (Nematoda Life Stage, immunohistochemistry) PMID:17138663
- hlh-8 (Twist-related protein): (Nematoda Life Stage, immunohistochemistry) PMID:9716413; (Nematoda Life Stage, in situ reporter) PMID:9716413
- inx-3 (Innexin-3): (Nematoda Life Stage, immunohistochemistry) PMID:12679112
- let-60 (Ras protein let-60): (Nematoda Life Stage, in situ reporter) PMID:9533963
- mls-2 (Homeobox protein mls-2): (Nematoda Life Stage, immunohistochemistry) PMID:16107479
